Organism: Rattus norvegicus
Source: NCI-Nature Pathway Interaction Database, Enrichment Map gene sets
Note: members projected from human orthologs

Genes (31):
- Ccn1 (cellular communication network factor 1)
- Cd47 (Cd47 molecule)
- Col1a1 (collagen type I alpha 1 chain)
- Col1a2 (collagen type I alpha 2 chain)
- Col4a1 (collagen type IV alpha 1 chain)
- Col4a3 (collagen type IV alpha 3 chain)
- Col4a5 (collagen type IV alpha 5 chain)
- F11r (F11 receptor)
- Fbn1 (fibrillin 1)
- Fga (fibrinogen alpha chain)
- Fgb (fibrinogen beta chain)
- Fgg (fibrinogen gamma chain)
- Fn1 (fibronectin 1)
- Ibsp (integrin-binding sialoprotein)
- Itga2b (integrin subunit alpha 2b)
- Itgav (integrin subunit alpha V)
- L1cam (L1 cell adhesion molecule)
- Lama4 (laminin subunit alpha 4)
- Lamb1 (laminin subunit beta 1)
- Lamc1 (laminin subunit gamma 1)
- Pdgfb (platelet derived growth factor subunit B)
- Pdgfrb (platelet derived growth factor receptor beta)
- Plau (plasminogen activator, urokinase)
- Sdc1 (syndecan 1)
- Sdc4 (syndecan 4)
- Sphk1 (sphingosine kinase 1)
- Spp1 (secreted phosphoprotein 1)
- Tgfbr2 (transforming growth factor, beta receptor 2)
- Thy1 (Thy-1 cell surface antigen)
- Vegfa (vascular endothelial growth factor A)
- Vtn (vitronectin)

Pathway: Beta3 integrin cell surface interactions
